Gene set: TG(20:3(5Z,8Z,11Z)/22:6(4Z,7Z,10Z,13Z,16Z,19Z)/22:5(7Z,10Z,13Z,16Z,19Z))
Species: Homo sapiens
Database: Harmonizome dataset HMDB Metabolites of Enzymes
Link: http://www.hmdb.ca/metabolites/HMDB51388
Set type: metabolite
Association: protein-metabolite associations by manual literature curation
Measurement: association by literature curation

Genes (34):
MOGAT3, MTTP, LIPE, MOGAT2, PLB1, DGAT1, PNLIPRP1, APOA5, MOGAT1, CES1, P4HB, APOC3, APOE, LIPA, LIPC, CPT2, APOA4, LIPF, PNPLA3, SLC27A1, LIPG, CD36, DGAT2, CETP, CEL,
CPT1B, CPT1A, LPL, APOB, MGLL, PNPLA4, PNLIPRP2, PNLIP, APOA1
